TG(18:3(9Z,12Z,15Z)/24:1(15Z)/18:3(9Z,12Z,15Z))
Homo sapiens, Harmonizome dataset HMDB Metabolites of Enzymes

Link: http://www.hmdb.ca/metabolites/HMDB55246
Set type: metabolite
Association: protein-metabolite associations by manual literature curation
Measurement: association by literature curation

Genes (34):
- APOA1 (apolipoprotein A1)
- APOA4 (apolipoprotein A4)
- APOA5 (apolipoprotein A5)
- APOB (apolipoprotein B)
- APOC3 (apolipoprotein C3)
- APOE (apolipoprotein E)
- CD36 (CD36 molecule (CD36 blood group))
- CEL (carboxyl ester lipase)
- CES1 (carboxylesterase 1)
- CETP (cholesteryl ester transfer protein)
- CPT1A (carnitine palmitoyltransferase 1A)
- CPT1B (carnitine palmitoyltransferase 1B)
- CPT2 (carnitine palmitoyltransferase 2)
- DGAT1 (diacylglycerol O-acyltransferase 1)
- DGAT2 (diacylglycerol O-acyltransferase 2)
- LIPA (lipase A, lysosomal acid type)
- LIPC (lipase C, hepatic type)
- LIPE (lipase E, hormone sensitive type)
- LIPF (lipase F, gastric type)
- LIPG (lipase G, endothelial type)
- LPL (lipoprotein lipase)
- MGLL (monoglyceride lipase)
- MOGAT1 (monoacylglycerol O-acyltransferase 1)
- MOGAT2 (monoacylglycerol O-acyltransferase 2)
- MOGAT3 (monoacylglycerol O-acyltransferase 3)
- MTTP (microsomal triglyceride transfer protein)
- P4HB (prolyl 4-hydroxylase subunit beta)
- PLB1 (phospholipase B1)
- PNLIP (pancreatic lipase)
- PNLIPRP1 (pancreatic lipase related protein 1)
- PNLIPRP2 (pancreatic lipase related protein 2 (gene/pseudogene))
- PNPLA3 (patatin like domain 3, 1-acylglycerol-3-phosphate O-acyltransferase)
- PNPLA4 (patatin like domain 4, phospholipase and triacylglycerol lipase)
- SLC27A1 (solute carrier family 27 member 1)
